Organism: Homo sapiens
Source: KEA3, STRING library
Content: functional partners from STRING

Associated proteins (1726):
UBE2I NFKB1 REC8 ERMP1 RELN TNKS CHN2 ANK2 HUWE1 PTK2B TMEM132E CACNB4 SEMA4G PP2D1 H2BC12 UBE2D3 FAM167A PRICKLE4 NELL1 PLXNB1 DUSP19 STAT1 HPCA PLG CSNK2B
CPN2 STYXL2 PTPRE PPP2R2C DLG3 RGMB PTPRM RGS19 ARVCF SEMA4A HCN3 RBM15B MELK GFAP ELAVL2 GRIK2 SASH3 MAP2K5 PARP1 UNC5D PLCB4 SRF DOK3 ELF2 CDH1
ANKRD60 MPPED1 EPHA10 COL28A1 FOXD2 DERL1 GRAP PDZRN3 STMN3 DOK6 KIRREL1 RHEBL1 ZNF622 WHRN PPP2R5C IRS2 PTPN22 MAP6 TMEM171 ATP13A3 RRAD PTPN6 FGFR1 CDK5 FMN2
USH1C GRIP2 PAK3 KCTD16 SULT4A1 SMARCE1 PDZD2 PPP5C EGFLAM PPEF2 CACNG3 CAMKV ALG1 GRM2 ANKRD53 FAM43B SEZ6L GPR37 HPCAL4 RHOG TIE1 NEUROD1 ASPN KDM6A ERAS
ARF1 KCNJ9 BMP2 SPRED2 GABBR2 RAB14 PTPN13 CRB1 MGAM FKBP4 FKBP8 LRGUK ENO2 VAV2 ATOH7 RASL10A SETBP1 PCDH15 SEMA5B SEC23B IP6K3 GRID2IP HCN2 GNAI1 ATP13A5
STXBP6 ERBB4 GRIK1 FRS2 SYNPR RGS7BP GDF7 KCNC2 KCNIP4 PPP2R5E SEMA6D KIF21A SEMA3B SLC35B1 CAMK2A PHTF1 SIX6 INS-IGF2 KCNIP3 DLG4 NOVA1 ZYX PTPRD PTPRT PERP
RABGEF1 CETN3 SEMA4B CDH8 RGS7 NCK2 SEZ6L2 BATF2 FGR GLI1 CSPG5 GABRA1 MAPK15 PTPRF CLIP4 SST FGF1 ARL15 DIP2B WNT4 PLXNA1 FKBP11 PARD6G GCFC2 CORO2B
GFRA2 LRRC4B PAK4 NCS1 FEZ1 ARL9 ZIC4 GEM PPM1N CTNNA1 CASKIN2 ANKRD65 CDH22 SP3 RXFP1 RAB1A DRD1 CNTN6 PHYHIPL ADGRB2 CNTN2 B4GALNT1 AMER2 SEPTIN3 PPP5D1P
RAB3A OPALIN TGFB2 GRAMD2A JAG2 UBE2E2 ERLEC1 PPM1G SEMA4F PTPN1 PBRM1 NTF4 PTPRA CHRDL2 ALX4 ANKHD1 IRS4 GIGYF2 CSNK1G3 STRN GABRA4 RRAS2 SYNJ2BP SEMA7A RBFOX3
ZFHX3 RGS21 MYF6 PKLR NTNG2 RERG FOXD1 RNASEL ASTN1 ARL6 SPOCK1 MRPL16 UBE2D4 DST SHANK2 PIK3C2G PCLO FKBP7 SPEN GRAPL ROBO3 IGFBP5 KRAS RGS16 SIX3
LRRN1 MAP3K15 KIAA1549L GOPC RAP2A PFN2 NPAS1 LRRTM1 NRP1 MGAT5B GORASP2 EVL PTK2 WNT5B CGREF1 CADPS2 TLN2 DLL1 CRB2 TMEM179 MAGI3 ZSCAN22 RAB7A ITSN2 VAV1
TSPAN3 NPTX1 GDF11 SNAI2 LAMP5 RAB39A DCN HACE1 PLCD4 TNK1 FAT3 RAP1A TENM4 MYCN MAG SOS2 MAPT TRIO UBE2J1 YWHAG PDP2 EIF4G3 FLT1 SCG2 RPL10
CAMK1G DNAJC6 CAMK2B FKBP1B CTNNA3 ABLIM2 NRAS LDB1 TRIM9 ADAM23 UNC5B NGF HHATL RHOF KIF18B RGS2 KIF16B VPS35 TAGLN3 TNS1 PPP1CB REM2 GRM5 EIF4A3 PCSK1
SCN3A ARL16 MTA2 TSKU LRCH4 RAB9A ETNK2 LRRC3B STK32B PDZRN4 RAC3 GDF10 SMARCD3 RHOB RHOA CNTN5 SHANK1 ZFPL1 EFNA3 RAB6B AJUBA WNT3 MAGEE2 GPN2 MAP1A
CD4 LHX1 DRP2 ARID2 CDC34 KIDINS220 LGR5 MAST1 EIF4ENIF1 RASGRF2 HMGB2 ADAMTS3 LINGO2 PPP1CA VAC14 CDC42 ALX3 PTS VSNL1 GRID2 PPP1CC ENTHD1 OS9 RNF112 SLF1
EIF4G1 GNAO1 MIB2 ANKRD6 RHOD EPHA4 GDNF CCDC184 RAD51D PTPN20 KIT PLXNA2 RAB9B SLC17A6 PTCH1 ERBB3 NAP1L2 PCDH18 FN1 KCNJ4 GABRA5 KLHL17 LRRC53 PTPRQ GAP43
INPP5D INHA CASKIN1 BRSK1 ZCCHC12 CDH17 ATF6B GCN1 RABL2A ATP1B2 CFL2 SFN INHBB EYA4 CDH4 HSP90AB1 NEDD4L FMN1 FSTL5 SLIT2 RPS3 KIF5C MED12L TGFB3 NODAL
KCNA1 PPM1L CACNA2D3 NPFFR2 KAT5 INF2 SH3GL2 HSPA12A PDP1 MAPK14 PLCH1 DAB2 MPP3 GRAP2 RGS5 NWD2 ALB RET MYOG RPS27A ANK3 HSP90B1 GPR45 SIX1 TNRC6C
ZFYVE1 PATJ PTPRG ZNF232 RASA3 HGFAC INHBE ARHGEF25 HTR2C PURG CALY GLI3 MEGF10 RCBTB2 MEF2C FREM1 ZIC3 SPRED1 SMARCD2 CEND1 KCNS2 GPC3 YES1 BMP5 PSEN1
RGS11 ESPNL LRFN2 EFNA1 RAB4B SH2D1A LRRC3C MOSPD3 INHBC HMX1 RHOU AGRN SIX5 OPRD1 GDAP1L1 TSSK4 LRIT1 SMARCD1 EFNB1 BACE1 PTPN23 SLC30A7 ABI1 MANEAL CBL
ABCG4 GPR162 MSH3 FYN YBX1 PDGFRA HNF4A RAD21L1 ENAH TOX UBQLN4 DIRAS2 LHFPL7 PIK3CA EFNA2 HTR5A CYP2C8 PAX7 RGS20 MAPK1 TUBB4A DUSP29 RHOJ RHOBTB3 IGFBPL1
CYTIP VPS41 CLVS2 CHN1 SEMA4C DYRK2 BRF1 PLK5 ARL8A CDAN1 GABRD TRAP1 CELF4 EGR2 SGK3 IRS1 SMARCAD1 NABP1 EIF4G2 VPREB1 SEMA6A ATXN2 SLCO1C1 MAP2 CPNE4
EPHB4 PLCE1 GNA13 PCDHA10 FRS3 NPFFR1 PLXNA4 NFKB2 PITRM1 ANKDD1B PLCB1 WASL PIM2 CA10 TAF7 PDE1A GDF5 SEMA6C CAMK2G FKBP3 STAT6 NKX2-1 CHD5 HSPG2 KIRREL2
IGF1 SLITRK3 RGS13 LYN TRIP6 ASB7 TTLL4 UBE2A ARHGAP39 SCN8A RAB2A MPP2 KCNQ2 DYRK1A TJP1 PDE10A MST1R ATP2B1 EPB41L2 NME8 NCKAP1 ASCC3 DVL1 MRAS FLRT3
RALGDS RASD1 EDNRA IGHV3-15 SKP1 DHH NELL2 CDK12 NRN1 NGFR CTNND1 GPR158 RAD21 FABP7 CLEC2L PCDHB7 SEC23A TUBB2A ARL17B CPLX2 CHD9 MAPK7 VSTM2L NCAM2 MAP10
PRKAA2 ZNF213 RHOBTB2 TMEM212 LRP8 KLHL1 FAT1 SEMA3F LRTM2 UBE3B CDK19 NCKAP1L INPP5B PTPN7 DMRTA1 DERL2 SLITRK1 PDZD4 TAF3 UBE2S PPP6C EGFR PIM3 PTPRO STXBP1
TAMALIN TP53RK RASL11B DKK3 LGI3 R3HCC1L LRIG1 NRXN3 NDN DUSP26 WASF1 ZNF804B TMTC4 JHY ZNF8 FLRT1 CBLC PNCK LSAMP UAP1L1 ADAMTS2 ANKDD1A KIF5A PTPN5 UBE2D2
SH2D1B GDF1 RHOBTB1 CNTN4 ADAMTS14 STMN4 TRIB3 AP3M2 KCNH7 L1CAM CDK1 ABI2 BRD7 RHBDL3 PLXDC2 RIN1 CFB NR4A3 UBE2G1 SLC17A7 PTEN EGR1 NLGN3 SRC PPFIA2
EPHA3 CAMK2N2 RGS9 CNKSR2 RND2 KIF1A DNER NEO1 GNAZ RAP2B RHBDL1 AP3B2 FAM163B NCAN DGKI CAMK2D PDZD7 DERL3 MTA3 RXFP3 FRAT1 SLC11A1 LAMA1 ABCD2 GRM8
IL13 YBX3 ABCB1 HNF4G CRPPA NUAK1 GDF2 SYP CACNA2D1 GRB2 DIP2A TUBB2B DIRAS1 NIM1K YWHAZ MAP3K6 TTC13 PABPC1L2B TMC5 ATAD2B VEGFA RASAL3 PAX6 CTNND2 NTN1
PCDH10 TSBP1 FKBP2 ISL1 PPEF1 SLC35F3 BDNF KIFC2 PLCB2 CACNA1B KCNIP1 CDK13 ARHGEF26 SASH1 TCF7L2 RGS18 ABL2 ADCYAP1R1 LYPD1 NCK1 SLC6A17 MAPK11 ELAVL3 KIRREL3 ARL14
GIGYF1 ZNF536 YWHAH PCDHGB2 LEFTY1 CNGA2 SHC1 RASL10B MAPK12 FARSB HIPK4 EFNA4 ATP2B3 PDE1C GRIA2 REM1 C8B SSTR1 NOTCH2NLA NTSR2 STK32A RIT1 NHERF2 RAP2C PLCB3
CAMK4 ESR1 RAPGEF4 NEUROD6 WNT9B EPS15 ZNF529 TAF7L SMYD3 PXN FKBP1A PKM RPS6KC1 SYT11 CDH23 RHEB RAB2B INHBA NF1 GYS1 GJB6 WNT1 UBE2U GNAI2 EFNB3
ADAMTS6 BMP3 APLP1 TLR9 ASCL1 LMX1A ACTL6B PPM1A CRMP1 TMEM47 TSPOAP1 PTPRK PDLIM7 ANK1 FIGN BMP8B NUMBL NKAIN2 HSP90AA1 NOTCH2 PASK CFL1 PLCL2 CDK8 NR2F1
RTN4R DOK1 ARL4A FBXW2 TLR7 RBFOX1 PAX3 SLIT1 UBE2D1 NLGN2 RGS12 RAB12 RALA LRRC55 PPP2R5D STAT5A ILKAP ANKRD61 TRRAP STX1B PLXNA3 CLPX LCK CABP1 MKX
PIM1 AXIN1 PTPN2 DBX2 ATCAY POU3F3 OVOL3 PTPRZ1 PPM1D PTPRJ SLC6A15 GTF2E1 CAP2 KIF2C TMEM151B KALRN ARL10 ARHGEF15 CSPG4 RTN4RL1 NEUROG2 VAPA MAPRE3 AK5 CHL1
PPTC7 NFASC RRAS MAPK6 CLSTN2 GABRG2 TBR1 PRKAA1 KNDC1 HUNK DMC1 ZNF117 ALX1 KLF16 SHC4 TMEM221 BMP7 SLIT3 RASL12 ARL17A ID4 RAB4A WNT7A NEFM PRRT3
CENPE OLFM3 GAPDH TRIB2 SV2B ESCO2 HMGB1 GDF15 CDH2 ZNF790 STAT2 WNT7B LRRC4 PPM1E ARHGEF28 AP2S1 SYT13 STK32C SYT1 MMD2 PPP2CB KCNC1 AZI2 GPR37L1 PNMA8B
NDNF PLXNB2 CCNY BPTF NUMB STAM2 STAT4 DUSP18 VWC2L PAX2 PLCG1 TIAM1 FGFRL1 ATF6 PLCL1 JAG1 SIL1 TNS3 CXCL12 DOK2 LRIT3 PARD3B NAP1L5 IGF2 EPS15L1
NRG1 OGT RTN1 CAMK2N1 GLI2 DNAJC27 OGFRL1 PTPN4 FAXC NRXN2 KIF11 ITGA7 TMEM38A CDKN2A CAMK1 EGFL8 ISL2 SDK2 NLGN1 CFC1B ROBO2 UNC5C KIF3C EYS AP3B1
MAP4K2 MAP2K2 MAP2K4 DIP2C IGHV3-11 ROBO4 UTRN KIF26B GLRB PTPRR IGLL5 CAMKK1 MCTS1 TBX2 CUL2 UBE2N RASL11A NKX2-2 UBE2E1 DAAM2 DNAH9 MAPK3 MYO9A TRIM23 RESP18
ZFYVE26 SCN1A PPM1B FHDC1 KCNIP2 CACNG7 ARL5A EPHA8 CADPS SCN2A LRRK2 RYK NHERF1 LINGO1 DCC RAC1 FKBP5 CACNA1E FZD1 ELAPOR2 PLXNC1 SUGT1 CELF5 CNKSR1 BAZ1A
ARL3 INPPL1 TSPEAR ARHGEF16 BRD2 CALB1 SYT4 FZD6 BLK MYSM1 RHOT1 HMX2 MT3 NOTCH1 CLIP3 TENM3 UGP2 CYP26A1 GJD2 PAK5 EYA1 DAB1 ANKAR SEMA4D OMG
DUSP8 TPTE2 EPHA7 DUSP4 SOX2 SLC6A1 FRMPD2 GABRG1 PAG1 DYNC2H1 RASD2 SNAP91 CPLANE2 LMO3 OR10J5 CNTN3 STAT5B FOXC2 EDIL3 CTTNBP2 HECTD1 BRINP1 LDB2 WNT3A FGF8
PDGFRB EPO LRRTM4 LPP PPP3CB MYF5 SPINK14 BMP10 CDH9 MET ANKLE1 RHOV CLSTN3 DCLK2 KIF26A CRHR1 FKBP10 MAP1B HGF WNT2 TP53 DDX47 ARL13B SPOCK3 ADAMTS10
KDR GRIA1 KRTCAP3 ANO4 IGDCC3 ALK PCDHB2 INA BARHL2 PAQR9 BMP15 TTC9B SYN2 DOCK4 RGS14 VSTM2B CDH12 SEMA3G RIT2 SPRED3 SLC45A1 UBE2E3 SYNPO2 KDM5B DOK7
RGL4 LNX1 LRCH2 RGS3 STK11 PDZK1 RHOQ BGN FGF14 MTA1 NTRK2 GLIS1 PARD3 PPP3CC DUSP21 ATP2B2 ARL4D PNMA2 KIF5B NXPH1 UBE2O INPP5J GYS2 FKBP9 FKBP1C
FMNL1 PAFAH1B1 PIK3CG NRXN1 CNTNAP4 ALG11 DPY30 EPHB6 VAPB CUX2 CHRDL1 LEFTY2 OCRL ADCY3 SMR3B FAIM2 GRIK3 REEP2 ARPC1A APC2 NHERF4 ANKRD17 H2AZ1 IQSEC3 ADAM10
KCNH1 GUK1 HSPBP1 NMRK2 PTPN12 UBE2T DCLK1 GRIA3 NEFL TNS2 HGS PHTF2 RND3 APP ARL5C DSC3 INPP5E CDH10 KIAA1614 PICK1 CHRNA4 WNT9A SNCB CHRNB2 BCAR1
FGF13 PTPRN2 WDR64 ACP1 SEMA3C SEMA3E SLC11A2 PARP2 SCRIB BRINP2 NCAM1 GRIN2B EPHA6 LUZP2 PTPRC DLL4 TRAF7 EPHA1 PTPRS ZIC2 INS NRP2 GPR6 CALN1 RERGL
SFRP1 POU3F2 FOS FLRT2 SHPRH MTOR CLSTN1 GRIP1 RHBDL2 FRK CABCOCO1 NKX2-6 SCRT1 PPP4C TRIM67 USP32 EPHB1 PVALB PTPN3 PCDHGA1 ZBTB41 TSSK3 SLC12A5 GPR137C MAB21L1
SH3BP5L MYC NOTCH3 BUB1B-PAK6 FRAT2 AMH PAK2 PARD6B ATP6V1G2 CLK3 RAC2 ROBO1 STX19 ARL8B UBE2B PLEC CHEK1 GRIN2A UBE2L3 PARD6A HCK ITSN1 GRID1 ZIC5 PSD2
PCDH7 ATP2B4 RAB11B MAPK10 TNKS2 CDH6 ABI3 RASA1 RWDD3 PPP3CA GAK TDG EPHB3 ARF3 LY6H CACNA1A DSCAM CASK FGF10 ERC2 STXBP5 GAD1 CALB2 STAT3 F12
PTPRN NR2F2 VAV3 EPHA2 LRFN5 PCDH11X MAPK4 APOA1 RERE ALG1L1P RAB11A TLR2 GPRC5A DAAM1 COMMD9 RAN PAIP1 APC SYNJ2 CNR1 TBKBP1 LNX2 ATN1 ARF5 WAS
IGHV4-38-2 ZNF454 PAK1 EPHB2 ARF4 DOK5 PKP4 REST STAM RGS17 SRSF7 RAD51 CTNNB1 FKBP6 LRRTM3 NTF3 ITGAD PTPN9 RGMA CERS1 SMARCC1 TGFB1 CDC20 PRKACB EGF
ZFYVE19 ADCY8 TSSK1B GDF9 DKK2 LHX2 ZFHX4 ABL1 NACC2 CSNK1G1 MFAP4 NTRK3 DIRAS3 DOK4 GRM7 GRIA4 ZNF768 PTPRB VSTM2A LRBA SLITRK2 CSMD1 PHYHIP ETNK1 PLCZ1
KDM6B FZD3 RGS1 HRAS ATP1A3 RGS4 SPTBN4 TLR8 CNTN1 CADM2 NTM BMP4 PSD3 AKT1 STXBP5L DOC2B PPM1F CDKN2C RHOC ZIC1 NRCAM PLCD1 FRMPD4 STK40 JUN
SLC1A2 OPCML HS3ST2 SFRP4 NTNG1 TAB1 MAP2K1 PPP2R2B PPM1K OLIG2 ALG2 ATP13A2 NMNAT2 RAB25 LRP4 CADM4 TNS4 UNC5A FGFR2 FKBP15 NEUROG1 DVL3 SEMA3A RIMS1 KIF18A
PLCD3 FKBP14 CASP3 TTBK1 PCDH9 BFSP2 BHLHE22 RAB42 TSSK2 MANEA ELAVL4 EXTL1 PTPRU PLCG2 KCNB2 RALYL NALCN TPTE PTPN18 TLR5 NAPB SHC3 CSDC2 SLC32A1 H3-7
NBEA NOVA2 A1BG-AS1 RSPO2 ADGRB3 ATP7A ZMYND8 PTN SMARCC2 UBE2W YWHAE RAD51C CELF3 PLEKHA7 SGIP1 RPL10L ZNF346 PRKCE BIRC6 PIDD1 BMP6 TBX5 PCDHA6 GRIN1 BRSK2
PTPN11 DSTN SHC2 OMP IGHV3-43D FZD9 STAP2 TENM2 HECW1 PPP2R5A FGF2 SVEP1 MIB1 SNAP25 PIGA BMP8A PIK3C2B KCNQ3 PSD TRIB1 MAP3K5 PALS2 NR4A1 PPP2R5B ZNF140
CCNO IL16 NGEF VASP COPS5 UAP1 ATP13A4 POU4F2 UNC13A DPYSL3 LIN28B GRM4 CTNNA2 DLG2 GAS7 TIAM2 EFNB2 NAP1L3 SLITRK5 NLGN4X ZNF362 PLCH2 KIAA1217 TLR1 GRM3
ARL4C MRRF GNA12 DVL2 WNT5A UBR5 ARF6 LRRC4C PDPK1 PHLPP2 RAB39B ISLR2 DLG5 NACAD CBLB MSTN RCAN2 CDH20 KIF17 SYN1 STMN2 DLG1 DNM3 PLXND1 ALG1L2
PKHD1L1 CALM1 UBE2C RAD51B BCAN DLX1 PDE4DIP ANKEF1 ARPP21 ARL5B SYNJ1 FOXD4L4 PCDH17 UBE2L6 NYAP1 SEMA5A ATXN2L GUCY1A2 GABRB2 NPY2R GABRA2 ARL11 RGS8 SPHKAP GABRB1
CDK5R1 ARL1 RABL2B RGS10 CBLN4 GDF3 RASGRF1 MOSPD1 MPDZ TMEM150C NR4A2 XRCC3 ARHGEF10 STRN4 RHOH UBQLN1 VAX2 NRARP RALB FREM3 IPMK FGFR3 KIF1C TCEAL6 AXIN2
MATN3 OR1B1 FGF12 LRRC7 BRD9 NR2E1 IHH RHOT2 GAD2 RGS6 CHKB MED12 SAMD5 CDH11 ASH1L CADM1 FGFR4 WNT2B PTPN14 ARFGEF1 UBE2R2 PDZD11 UBE2Z TMEM59L DCX
SLC8A2 CPNE6 LRP1B PLXNB3 CHKA EFNA5 CRKL RTN4 CSNK1G2 MAPK13 CXCR4 GDF6 MAP7D1 ARRDC4 EXOC4 HELZ2 XKR4 RUFY2 TLR4 SEMA6B FOXG1 LMTK3 INPP5K TSC2 GRM1
MAPK8IP2 UBE2K CACNG4 DSCAML1 YWHAB TMEFF2 PPP2CA CDK5R2 SEMA3D CCDC85A KIF1B RPA4 CRK RND1 AMOT SHISA7 SPDEF PTPN21 TPST1 ELFN2 KIF3A PCDH8 SAMSN1 H2AZ2 UNC13C
ADGRB1 YWHAQ PTPRH CHRNA6 WFDC1 BICRA RIN3 BSN TSSK6 ANKRD44 FAM174C ANKS1B PCDHGC5 FEZF2 RBM15 LONRF2 ERBB2 MAGI2 NEGR1 RAP1B MYOD1 SHH IGSF9B FGD4 ADCY1
LRRTM2

Kinase: EPHA5 (EPH receptor A5)
